GO Biological Process Annotations 2025
Organism: Homo sapiens
Source: Harmonizome
curated annotations of genes with biological processes

RNA polymerase II core complex assembly: GTF2B, PFDN5
regulation of snRNA transcription by RNA polymerase II: CC2D1A, LARP7, MEPCE, MYOD1, ZNF143
negative regulation of transcription by transcription factor localization: HHEX, ID1, SUMO1
  Any process that stops, prevents, or reduces the frequency, rate or extent of DNA-dependent transcription using a mechanism that involves the localization of a transcription factor. (Gene Ontology, GO_0010621)
negative regulation of fibroblast growth factor receptor signaling pathway involved in neural plate anterior/posterior pattern formation: FUZ
  Any process that stops, prevents or reduces the frequency, rate or extent of fibroblast growth factor receptor signaling pathway involved in neural plate anterior/posterior pattern formation. (Gene Ontology, GO_2000314)
negative regulation of DNA-templated transcription initiation: HEY2, MYC, THRA, ZNF451
regulation of RNA polymerase II transcription preinitiation complex assembly: HMGB1, PSMC6, THRA, TP53
maintenance of transcriptional fidelity during transcription elongation by RNA polymerase II: POLR2I
negative regulation of snRNA transcription by RNA polymerase II: CC2D1A
regulation of protein localization to chromosome, telomeric region: ACD, GNL3, GNL3L, MACROH2A1, PML, USP7
fibroblast growth factor receptor signaling pathway involved in orbitofrontal cortex development: FGFR2
  The series of molecular signals generated as a consequence of a fibroblast growth factor-type receptor binding to one of its physiological ligands, which contributes to the progression of the orbitofrontal cortex over time from its initial formation until its mature state. (Gene Ontology, GO_0035607)
negative regulation of RNA polymerase II transcription preinitiation complex assembly: HMGB1, THRA
positive regulation of termination of DNA-templated transcription: SETX, WNK1
regulation of termination of RNA polymerase II transcription, poly(A)-coupled: SCAF4, SCAF8, SETX
  Any process that modulates the frequency, rate or extent of termination of RNA polymerase II transcription, poly(A)-coupled. (Gene Ontology, GO_2000804)
DNA damage response, signal transduction resulting in transcription: MAD2L2
  A cascade of processes initiated in response to the detection of DNA damage, and resulting in the induction of transcription. (Gene Ontology, GO_0042772)
carbon catabolite activation of transcription from RNA polymerase II promoter: NCOA1, USF1, USF2
  Any process involving carbon catabolites that activates or increases the frequency, rate or extent of transcription from an RNA polymerase II promoter. (Gene Ontology, GO_0000436)
regulation of platelet-derived growth factor receptor-beta signaling pathway: C1D, HIP1, HIP1R, PTPN12, PTPN2
  Any process that modulates the frequency, rate or extent of platelet-derived growth factor receptor-beta signaling pathway. (Gene Ontology, GO_2000586)
calcitonin gene-related peptide receptor signaling pathway: CALCA, CALCB, CALCR, CALCRL, RAMP1
protein-DNA-RNA complex disassembly: PIF1
positive regulation of metanephric mesenchymal cell migration by platelet-derived growth factor receptor-beta signaling pathway: PDGFA, PDGFB, PDGFRB
  Any process that increases the frequency, rate or extent of metanephric mesenchymal cell migration as a result of the series of molecular signals generated as a consequence of a platelet-derived growth factor receptor-beta binding to one of its physiological ligands. (Gene Ontology, GO_0035793)
vascular endothelial growth factor receptor-1 signaling pathway: FLT1
  Any series of molecular signals initiated by the binding of an extracellular ligand to a vascular endothelial growth factor receptor-1 (VEGFR-1) located on the surface of the receiving cell, and ending with regulation of a downstream cellular process, e.g. transcription. (Gene Ontology, GO_0036323)
fibroblast growth factor receptor signaling pathway involved in mammary gland specification: FGFR2
  The series of molecular signals initiated by binding of a fibroblast growth factor to its receptor on the surface of al cell in the epidermis resulting in the formation of the mammary line. The mammary line is a ridge of epidermal cells that will form the mammary placodes. (Gene Ontology, GO_0060595)
ligand-independent adenylate cyclase-activating G protein-coupled receptor signaling pathway: GPR61, GPR62
positive regulation of RNA polymerase II transcription preinitiation complex assembly: PSMC6, TP53
vascular endothelial growth factor receptor-2 signaling pathway: CLEC14A, DAB2IP, KDR, PDCD6, SLC31A1, VEGFA
  Any series of molecular signals initiated by the binding of an extracellular ligand to a vascular endothelial growth factor receptor-2 (VEGFR-2) located on the surface of the receiving cell, and ending with regulation of a downstream cellular process, e.g. transcription. (Gene Ontology, GO_0036324)
adenylate cyclase-activating G protein-coupled bile acid receptor signaling pathway: GPBAR1
regulation of termination of RNA polymerase II transcription: WNK1
fibroblast growth factor receptor signaling pathway involved in negative regulation of apoptotic process in bone marrow cell: FGFR2
single stranded viral RNA replication via double stranded DNA intermediate: SMARCB1
  A viral genome replication where the template is single-stranded RNA (ssRNA), and which proceeds via a double stranded DNA (dsDNA) intermediate molecule. Viral genomic RNA is first reverse transcribed into dsDNA, which integrates into the host chromosomal DNA, where it is transcribed by host RNA polymerase II. (Gene Ontology, GO_0039692)
brain-derived neurotrophic factor receptor signaling pathway: BDNF, NFATC4, NTRK2, RAPGEF2
  The series of molecular signals generated as a consequence of a brain-derived neurotrophic factor receptor binding to one of its physiological ligands. (Gene Ontology, GO_0031547)
fibroblast growth factor receptor signaling pathway involved in hemopoiesis: FGFR2
  The series of molecular signals generated as a consequence of a fibroblast growth factor receptor binding to one of its physiological ligands, which contributes to hemopoiesis. (Gene Ontology, GO_0035603)
